Relations of Homo sapiens RNA5SP506 in curated interaction databases, through Pathway Commons

RNA5SP506 interacts with TRIM25 (BioGRID) [PMID 29117863].